multicellular organismal-level water homeostasis
Drosophila melanogaster, Gene Ontology annotations

A chemical homeostatic process involved in the maintenance of a steady state level of water within extracellular body fluids, such as blood, xylem or phloem, of a multicellular organism. This is distinct from maintenance of cellular homeostasis, which occurs within a cell.

Identifier: GO:0050891
Synonyms: multicellular organismal water homeostasis
Parent terms: is a regulation of body fluid levels; is a multicellular organismal-level chemical homeostasis
Child terms with annotated genes: renal water homeostasis (2)
Aspect: biological process
Evidence codes: IEP expression pattern; IMP mutant phenotype

Genes annotated directly (3):
- Drip (drip): involved in, IEP PMID:15800049
- ine (inebriated): involved in, IMP PMID:25613130
- ITP (Ion transport peptide): involved in, IMP PMID:30138334

Further genes annotated to more specific terms (1):
ClC-a
